Organism: Xenopus laevis
Source: Gene Ontology annotations
Aspect: molecular function
Evidence codes: IEA electronic annotation

Genes annotated directly (2):
- gars1.L (glycyl-tRNA synthetase 1 L homeolog): enables, IEA
- gars1.S (glycyl-tRNA synthetase 1 S homeolog): enables, IEA

GO term: glycine-tRNA ligase activity
Catalysis of the reaction: ATP + glycine + tRNA(Gly) = AMP + diphosphate + glycyl-tRNA(Gly).
Identifier: GO:0004820
Synonyms: glycyl-tRNA synthetase activity
Parent terms: is a aminoacyl-tRNA ligase activity
